HY5 (Basic-leucine zipper (bZIP) transcription factor family protein) (part 3 of 3)
Arabidopsis thaliana, UniBind robust binding sites

Method: ChIP-seq peaks with a well-placed motif match, within 1000 bases of a transcription start site

Genes with a site, most supported first, continued:
YSL7, AT1G65820, AT1G65950, GAD2, GSR2, AT1G66500, AT1G66510, MIR163, LIG6, PMI2, AT1G66850, AT1G66940, DIN9, RBCS1A, LBD40, SWEETIE, AT1G67238, AT1G08923, AT1G67300, AT1G67340, AT1G67350, AT1G67760, AT1G67855, AT1G67856, AT1G67900,
HPR, BPC3, KCS6, PSRP3/1, AT1G68660, AT1G09007, PERK9, AT1G68820, RAV2, AT1G68872, AT1G68875, AT1G69060, AT1G69160, AT1G69170, SP1L2, RPK1, AT1G69330, AT1G69340, AT1G69460, AT1G69470, AT1G69520, EXPA1, AT1G69550, SBH1, COX19-2,
AT1G69800, AT1G69980, MMP, AT1G70185, AT1G70190, TBL27, UMAMIT36, CRK2, AOAT2, TIFY7, AT1G70740, AT1G70750, AT1G09197, PIN3, AT1G71015, AT1G71070, AT1G71490, AT1G71500, AT1G71520, AT1G71695, PDE338, PAB5, AT1G71828, SERK1, AT1G09267,
AT1G71865, AT1G09277, AT1G09283, AT1G71940, AT1G71950, AT1G72110, AT1G72120, AT1G72175, AT1G72270, AT1G72290, ERF73, AT1G72480, AT1G72490, AT1G72700, AT1G09343, AT1G72920, PS2, PEPR1, AT1G73240, AT1G73600, AT1G73650, AT1G73740, AT1G73820, AT1G09433, AT1G74300,
DPMS2, AT1G74350, AT1G09457, MYB95, AT1G09463, AT1G74440, OTP87, AT1G74610, AT1G74620, MYB31, QKY, AT1G09513, AT1G74730, BOR5, AT1G74830, AT1G74870, AT1G74929, ORA47, AT1G75125, AT1G75140, ERDL6, AT1G75230, DHAR2, AT1G75280, AT1G75460,
BBX21, AVA-P4, AT1G09573, GH9B7, AT1G75810, AT1G76000, AT1G76050, AT1G76110, AT1G76120, AMY2, AT1G76240, AT1G76460, AT1G76465, HMG1, AT1G76720, AT1G76954, AT1G76955, AT1G76970, ACR3, SKP2B, AT1G77090, AT1G77093, VPS45, AT1G77145, APPR6,
AT1G77370, AT1G09737, AT1G77620, LYM3, AT1G77655, AT1G77670, LAX3, PIP5K2, AT1G77910, AT1G78020, AUF1, UNE2, AT1G78140, AT1G78150, AT1G78190, AT1G78200, AT1G78210, UGT85A4, AT1G78280, AT1G09803, GRF2, GSTU20, AT1G78450, AT1G78460, TPS1,
MSL6, TBL42, AT1G09833, AT1G78860, AT1G79060, AT1G79240, EMB1135, ALDH5F1, ALIS5, AT1G79470, AT1G79485, AtkdsA1, AT1G79510, SYP52, AT1G09907, WRI4, AT1G09927, RPS17, Hsp70-15, AT1G80120, AT1G80230, DGR1, AT1G80245, AT1G80250, MOT2,
AT1G80315, AT1G80360, AT1G80380, ATXRCC1, AT1G80430, PTAC17, AT1G80570, FDM5, AT1G80930, AT1G80940, APG2, ORC4, AT2G03895, AT2G01160, RPI2, AT2G01300, ABCG7, At17.1, PFS2, AT2G01610, AT2G01680, AT2G01755, RR14, AT2G01810, WOL,
ATMAP65-6, TET14, AT2G02061, ETL1, AT2G04185, AT2G02160, LOV1, AT2G02455, AT2G02660, APK2B, SPP, AT2G03240, AT2G04505, AT2G03380, CR88, bZIP48, AT2G04039, AT2G04137, AT2G04540, IBR5, AT2G04680, AT2G04690, AT2G04845, AT2G04850, ZAP1,
LHCB2.2, GRP3S, RIPK, PSBX, AT2G05075, AT2G05405, ABCC13, AT2G09970, AT2G09990, MGDC, AT2G12400, AT2G13550, AT2G13555, NAD-ME1, AT2G14080, AT2G14110, AT2G15020, UGT73B5, AT2G15630, AT2G15690, AT2G15860, AT2G06525, AT2G15910, AT2G16510, ROC3,
AT2G16710, AT2G17280, AT2G06835, AT2G06855, AT2G06865, AT2G17295, AT2G17500, AT2G06975, AT2G17525, TRM26, AT2G17705, AT2G17710, AT2G17787, AT2G17975, ATSLY1, SRS4, COAD, APC10, AT2G18400, AT2G18410, SDH1-2, LCV3, AT2G18540, AT2G18969, AT2G19160,
AT2G19180, AT2G19210, AT2G19270, AT2G19280, AT2G19380, AT2G19460, EER5, AT2G19630, ASHR2, AT2G19700, AT2G19710, AT2G19790, MIOX2, HXK2, AT2G19930, AT2G19940, CLASP, AT2G07285, ALE2, MUR3, AT2G20440, AT2G20450, ULT2, DGK5, TIM,
AT2G21187, AT2G21260, UFD1, SULA, AT2G21290, AT2G21300, FBA1, AT2G21520, AT2G21570, APL4, GRP7, AT2G21670, AT2G21860, TPPE, AT2G22200, AT2G22280, RABH1d, CYP79B3, HB6, AT2G22440, UCP5, AT2G22530, AT2G22610, AT2G22650, AT2G22660,
MIR405a, IAA8, SUVH6, AT2G22795, ACS4, AT2G07850, AT2G22880, SCPL13, SNG1, AT2G23100, AT2G23110, MYB70, AT2G23321, DEAR3, MIR844, AT2G23348, PAB4, NAPRT2, AT2G23440, AT2G23445, AT2G23450, MES3, YCF37, AT2G23672, AT2G23690,
AT2G23755, AT2G07990, AT2G07995, MIR5019, FZF, AT2G24625, ENODL14, AT2G25070, AT2G25210, AT2G25260, AT2G25280, AT2G25297, RLP21, AT2G25610, AT2G25737, AT2G25830, OVA4, ALPHA-VPE, AT2G25990, BRIZ2, GLDP2, AT2G26240, ER, AT2G26340, AT2G26520,
AR781, TED4, AT2G08175, SCAB1, BASS2, ABCG32, AGO4, AT2G27313, FD3, AT2G27520, AT2G27590, SKD1, AT2G27750, IPT2, AT2G27940, AT2G08230, ABCG3, AT2G28130, AT2G28400, RAP2.7, AT2G28625, AT2G28725, AT2G28730, HIS4, PUB12,
AT2G29065, AT2G29070, AT2G08330, AT2G08335, AT2G29180, AT2G29260, HAI3, TOPP1, MTPB1, GSTU1, AT2G29500, AT2G29510, AT2G29670, PH1, AT2G30060, AT2G30105, AT2G30230, WRKY25, C4H, NET4B, AT2G30505, AT2G30560, PSBW, AT2G30810, AT2G30820,
GSTF10, EMB2785, AT2G31370, AT2G08435, AT2G31390, AT2G31590, SAD2, RABA5d, AT2G31710, AT2G31730, AT2G31790, TEJ, SOBIR1, AT2G31945, AT2G32040, AT2G32140, AT2G32150, AT2G32200, PRORP1, FRS2, ZIP3, AT2G32520, AT2G32560, RLP23, AT2G32760,
SUMO5, PDIL2-3, AGO6, COP1, AT2G33000, PKT3, AT2G08560, AT2G33280, RD20, AT2G33390, AT2G33510, PHO2, AT2G08635, AT2G33845, AT2G33855, AT2G34160, CIPK13, AT2G34510, NF-YA4, FAH1, AT2G34810, CAT5, AT2G34970, MORF6, AT2G35250,
AT2G35260, AT2G35290, AT2G35390, AT2G35410, SRO1, DAD2, CSLA07, CTF2A, ERF38, OWL1, AT2G35820, AT2G35840, AT2G35850, AT2G35900, AT2G35910, PUB23, AT2G35970, TIM44-2, ABS2, AT2G36290, AT2G36295, AT2G08790, AT2G36690, SWC2, DOGT1,
ACR10, GSL8, AT2G36860, XTH32, MAT3, AT2G36950, AT2G36970, PAL1, NF-YB8, LOG3, AT2G37290, AGD7, ORC2, AS1, AT2G37650, AT2G08885, emb1513, COPT4, AT2G37980, AT2G38025, AT2G38030, CAC3, AT2G08925, PRA1.B4, AT2G38365,
AGT3, AT2G38410, AT2G38420, AT2G38480, LTP2, GAUT7, AT2G38660, AT2G38740, EMB2765, AT2G38780, AT2G38870, NF-YB1, AT2G38905, PHT1;4, AT2G39040, EULS3, AT2G39240, AT2G39360, AT2G39375, AT2G09050, BIK1, AT2G39670, AT2G39710, AT2G39860, COI1,
AT2G39950, AT2G39960, ATH9, TBL30, GEA6, AT2G09140, AT2G40270, AT2G40290, ASG8, ETG1, AT2G40620, AT2G40630, AT2G40700, AT2G09160, AT2G09165, AT2G40711, WRKY54, AT2G40820, DPE2, AT2G40860, CYSA, ERS1, AT2G41040, AT2G41050, AT2G41060,
AT2G41130, AT2G41160, AT2G41178, AT2G41200, AT2G41250, M10, AT2G41342, AUG1, AT2G41380, AT2G09260, AT2G09265, AT2G09270, AT2G41410, AT2G41417, LIS, AT2G41550, AT2G09290, MIZ1, ZFP8, PLDBETA1, AT2G42020, AT2G42180, AT2G42190, SPL9, OEP16-3,
AT2G42220, AT2G42310, AT2G42365, AT2G42395, AT2G42485, COR15A, AT2G42550, TTL3, GRF9, PPC2, AT2G42640, AT2G42650, AT2G42720, AT2G42770, AT2G42780, AT2G42955, IBH1, AT2G43090, AT2G43140, AT2G43390, ETFQO, GLX2-1, AT2G43560, OASB, AT2G43760,
LSM6B, AT2G43850, HOL1, HOL2, AT2G43930, AT2G44198, AT2G44200, AT2G09515, ROL5, AT2G44420, BGLU17, AT2G44525, AT2G44670, AT2G44730, AT2G44735, AT2G44770, HB4, CCD7, AT2G45010, AT2G45135, PVA12, AT2G45180, AT2G45243, AT2G45245, AT2G45250,
AT2G45320, emb1067, AT2G45460, AT2G45520, AT2G45530, AGL20, AT2G09655, SSE1, AT2G45695, AT2G45780, PMM, AT2G45860, AT2G45870, GC4, AT2G46190, AT2G46250, LRB1, AT2G46460, OXA1L, AT2G09725, AT2G09730, AT2G46550, AT2G46560, LAC6, AT2G09735,
AT2G46600, AT2G46620, HB-7, AT2G09750, ROPGAP3, AT2G46810, CCA1, AT2G46910, AT2G09770, ASY3, IAA20, VGDH1, SDR3, AT2G09805, ARF1A1C, GolS1, AT2G09835, DUF5, AT2G47330, AT2G47340, AT2G09885, AT2G47370, AT2G47380, AT2G09905, AT2G47480,
AT2G47485, MHX, AT2G47640, AT2G47710, AT2G47720, GSTF8, AT2G47790, NF-YB5, AT2G47870, DEG2, AT2G48030, AT3G01060, ENODL16, KIN10, HYP1, AT3G01270, VDAC1, AT3G01430, AT3G01035, AT3G01475, CYP38, CA1, LSF1, AT3G01513, PPT2,
AT3G01560, AT3G01690, AT3G01055, AT3G01820, AT3G01830, AT3G01980, ACR6, AK3, AT3G02030, SRG3, KUP3, AT3G02080, MPPBETA, scpl25, AT3G01125, AT3G02280, AT3G02450, AT3G02460, AT3G02480, ZFN1, AT3G01155, AT3G02840, GASA5, AT3G02890, AT3G03040,
CSLD3, AT3G03130, AT3G03140, LCAT3, AT3G03320, NPC4, AT3G03560, AT3G03570, AT3G03590, CS26, BGLU25, EDA5, AT3G01305, AT3G01315, UNE7, AT3G03702, RIF10, SYP131, SAUR27, AT3G03845, AT3G03847, APRL5, AT3G03940, AT3G04000, SIP1A,
AT3G04130, AT3G04140, PTAC3, AT3G04270, emb2458, AT3G04560, CLPS3, AT3G04760, MIR167c, AT3G04780, EMB3119, AT3G04854, AT3G04855, AT3G04920, AT3G04930, AT3G04960, AT3G05060, AT3G05070, AT3G05080, AT3G05160, AT3G05170, U1.6, AT3G01735, AT3G05730, AIF1,
AT3G05835, ATSK12, AT3G01795, RCI2A, AT3G05937, NP3, TSC10A, TBL10, AT3G06085, AT3G01815, AT3G06150, AT3G06160, BPM2, AT3G06200, AT3G06210, ATG8H, AT3G06460, AT3G06470, AT3G06480, SFR2, GALK, ACLB-1, AT3G66652, AT3G66654, AT3G06690,
AT3G01885, AT3G06760, AT3G06868, AT3G07115, AT3G01935, AT3G07255, AT3G07260, AT3G07500, AT3G01995, AT3G07510, AT3G07700, AT3G07710, AT3G07760, Hsp89.1, AT3G02045, AT3G07850, AT3G07860, AT3G07890, TH9, AT3G08820, LHCB4.2, AT3G09010, DEX1, AT3G09200, AT3G09280,
AT3G09410, AT3G09430, AT3G09540, AT3G09550, PAH1, AT3G09570, AT3G09620, MCM8, AT3G09670, RABC2b, AT3G10020, AT3G10030, AT3G10035, AT3G02285, PAP16, DFC, AT3G10185, AT3G10760, AT3G10770, AT3G10780, AT3G10815, AT3G10820, AT3G10840, AT3G10845, GLY2,
AT3G10860, AT3G11100, AL2, MYB65, AT3G11470, AT3G11500, AT3G11505, AT3G11510, AT3G02435, AT3G02445, AT3G11620, AT3G11630, ATFP8, AT3G11740, AT3G11745, AT3G11780, AT3G11800, PUB24, AT3G11890, AT3G12100, ACT11, AT3G12260, PRMT3, ELC, HCHIB,
HSP70, AT3G12590, NUDT16, emb2742, SDRB, PIE1, AT3G12830, AT3G12833, AT3G12900, BRG3, AT3G13030, AT3G13061, AT3G13062, AT3G13070, AT3G13075, AT3G13150, AT3G13180, AT3G13190, AT3G02665, AT3G13225, AT3G13275, AT3G13277, AT3G13280, VCR, AT3G13350,
AT3G13403, AT3G13404, OVA5, AT3G13500, FUS9, AT3G13600, BGAL1, AT3G13910, CAX9, FLU, AT3G14120, AT3G14200, GLIP4, AT3G14250, AT3G02905, PAE2, WAG2, GOX1, AT3G14430, AT3G14730, U6-1, AT3G14750, AT3G14760, TTL2, AT3G15040,
HPY2, AT3G15160, APG8H, AT3G15585, GRX4, AT3G15670, AT3G15740, AT3G15750, AT3G15760, AT3G15770, AT3G15900, NAI2, PDIL1-6, AT3G16117, AT3G16120, AT3G16330, AT3G03295, NSP4, JR1, MPPalpha, AT3G16530, AT3G16565, TOC120, SWEET16, AT3G16700,
AT3G16800, LPD1, AT3G17120, AT3G17160, AT3G17190, EMB2786, AT3G17365, AT3G17370, AT3G17450, YSL5, AT3G17680, CNGC19, PAP17, AT3G03585, AT3G03595, AT3G17890, AT3G17900, DAC, AT3G17950, XPL1, HAL3A, PEX3-1, AT3G03675, ATSYTF, AT3G18420,
AT3G18430, AT3G03725, AT3G03735, PUB29, AT3G18760, AT3G18790, LPAT5, AT3G18860, AT3G19030, RBP47B, KRP6, AT3G19230, AT3G19235, AT3G19240, AT3G19340, MPC, AT3G19400, ATCAD4, AT3G19460, NHD1, AT3G19520, PRP40B, VPS9A, AT3G03905, NTMC2T5.2,
PRP40C, AT3G19910, AT3G03945, PRMT6, TCP-1, AT3G20170, AT3G20260, AT3G20270, ERF7, AT3G20360, PAP18, DDL, AT3G20555, NDR1, AT3G20690, AT3G20760, AT3G20898, AT3G20900, NF-YA9, AT3G21080, ZML1, 4CL5, 4CL2, AT3G04115, UBP7,
AT3G21290, AT3G21340, MED6, AHP1, SGP2, UGT71B6, AT3G21781, AT3G04155, AT3G04165, AT3G04175, UGT71B8, AT3G21805, AT3G22104, PAC1, AT3G22121, FHY3, IQD5, AT3G22260, AT3G22270, OASA2, AT3G22670, AT3G04305, AT3G04315, APS1, AT3G04365,
AT3G04375, AT3G23170, bHLH34, MYB15, ALF5, RFR1, AT3G23600, DVL21, HGL1, NRPD2A, AAE16, AT3G04595, GAE6, GRP4, AT3G23840, BLI, HSP60, AT3G24150, PMP, AT3G04635, AT3G24200, PERK1, AT3G24670, FaTA, AT3G25160,
CHUP1, MAP1B, AOC3, AT3G25795, PP2AA2, HMT-1, RGS1, AT3G26147, AT3G26395, EIF4B1, AT3G26460, AT3G26470, AT3G26510, AT3G26512, AT3G05045, AT3G05055, AT3G26670, SNM1, CCB1, AT3G26950, MUB4, TCP20, TSO2, TOM20-3, AT3G27360,
AT3G27416, AT3G27420, AT3G27540, ATN1, AT3G27590, AT3G27680, LHCB2.3, AT3G27770, AT3G27845, RPL12-C, AT3G05325, AT3G05335, AT3G05355, AT3G27865, AT3G27870, AT3G27910, TBL22, AT3G28450, AT3G28620, AT3G28640, CYP81D11, MYB30, CM1, SDR4, AT3G30380,
AT3G30460, ARP6, AL3, TES, AT3G43230, AT3G06615, AT3G43520, AAO2, CAF1a, AT3G06765, AT3G44510, FAMT, AT3G44950, AT3G45020, AT3G07075, AT3G45620, AT3G45930, HRS1, AT3G46110, PUB13, SOS5, TIM9, MBD5, AT3G46770, CRR2,
AT3G46870, AT3G47160, AT3G47490, CDF3, MDH, AT3G07775, AT3G47540, AT3G47850, AT3G47890, AT3G07855, AT3G48030, AT3G48070, WNK3, AT3G48380, AT3G48390, NPC6, AT3G48660, IDN2, GAMMA CAL2, HSP93-III, AT3G48880, AT3G49220, emb1796, AT3G49460, NACA2,
DIN11, AT3G49640, bZIP5, AT3G50020, CYCD3;3, AT3G50290, HEC2, AT3G50420, AT3G50430, HR1, U1-70K, BEH1, AT3G50835, STY1, AT3G51171, AT3G08185, AT3G51180, AT3G51200, SSL4, YLS2, AT3G51500, AT3G51510, AT3G51720, SULTR3;1, AT3G08215,
BZIP24, ASAT1, AT3G08220, AT3G52072, chx28, SEX4, AT3G52220, AT3G52230, ABCG27, AT3G52350, OEP7, PUB22, AT3G52500, OFP18, AT3G08275, UBQ1, AT3G53040, RIP3, AT3G53360, LUL2, TRM19, FC1, AT3G53580, PPa4, AT3G53670,
AT3G53680, AT3G53730, RBL4, TRFL4, Fes1B, PTR1, AT3G08400, SKIP5, RPB5E, AT3G54510, DJ1F, AT3G54680, BME3, AT3G08430, AT3G08435, PGPS2, AT3G55080, TT5, ABCG19, AT3G55290, AT3G55410, TPI, AT3G08485, PAT2, AT3G55485,
SDIR1, AT3G55540, AGF2, AT3G55580, AT3G08585, AT3G55735, PROT2, AT3G55795, SBPASE, AT3G55860, AT3G55935, AT3G55940, SZF1, AT3G56020, AT3G56030, AT3G56050, AT3G56080, AT3G56085, MRLK, AT3G08685, AT3G56480, AT3G56580, CAM3, AT3G08745, AT3G08755,
AT3G56900, AT3G08785, PSRP5, AT3G56920, AT3G08805, SIP2;1, PIP5K4, AT3G57010, AT3G57100, AT3G57110, BOP1, ACA11, AT3G08895, AT3G57340, SIP2, CPK32, AT3G57590, AT3G57600, AT3G57680, U2.3, AT3G57770, AT3G57800, AT3G57830, SPL15, AT3G58020,
AT3G58030, BS14A, AT3G58180, AT3G58200, TTL4, AT3G58690, AT3G58730, PMD1, AT3G58980, IPMI1, AT3G59020, AT3G09185, PIL6, AT3G59210, AT3G59340, AT3G59350, GUN4, AT3G59435, AT3G59450, AT3G59660, AT3G59670, OASC, SAC9, AT3G59780, AT3G59850,
AT3G59940, AT3G09275, MTHFR1, AT3G60238, AT3G60380, HAT3, AT3G09365, AT3G60490, CER7, AT3G60580, VAP27-1, AT3G60690, AT3G60980, CYP76C7, NTMC2T4, AT3G61310, AT3G61320, SK21, LHCA2, ACS1, POB1, AT3G61670, AT3G61810, HB-12, AT3G61930,
AT3G62050, IAA30, AT3G09755, AT3G62200, AT3G62400, CP12-2, BZIP53, GATL7, AT3G62710, XT1, AT3G62735, BGLU7, AT3G09875, AT3G62870, AT3G62990, AT3G63003, AT3G63006, PLP9, ATMRK1, AT3G63270, NEK4, AT3G63290, BIL4, AT3G63360, OTP86,
AT3G63445, BB, SD3, AT4G00030, MEE44, AT4G00155, AT4G00170, AT4G00200, EDA8, AT4G03575, AT4G00500, AT4G00520, RH8, BSK3, SK32, AT4G00752, LIF2, AT4G00953, CRK41, AT4G00975, TROL, AT4G01330, AT4G01350, AT4G03955, AT4G01670,
AT4G01671, PPOX, CRK, AT4G01730, AT4G01890, U2.9, AT4G01897, GLB1, AT4G04005, AT4G01985, MOS6, SYP42, AT4G02200, SEC15B, AT4G02360, AT4G02370, SAG21, AT4G02420, PMS1, AT4G02465, PSAD-1, AT4G03100, AT4G03113, AT4G03115, AT4G03120,
AT4G03150, NET3B, PETC, AT4G03340, AT4G04535, MIR447a, AT4G03460, AT4G03505, AT4G03820, CRK36, ATG8B, AT4G04630, AT4G04995, SFR6, AT4G05030, AT4G05040, AT4G05350, AT4G05360, AT4G05475, AT4G08310, TPR8, AT4G05435, AT4G05535, AT4G08455, MAPKKK9,
MEKK1, APRL6, AT4G09150, AT4G09170, AT4G09420, AT4G09890, AT4G10000, AT4G10010, AT4G10170, DET1, AT4G10740, AT4G10750, AT4G10810, AT4G10815, AT4G10820, AT4G10843, UGE5, AT4G10970, AT4G11350, AT4G11355, RHA1B, AT4G11450, CRK30, AT4G11521, CRK34,
AT4G11670, AT4G11680, NUDX14, AT4G11985, CPR1, AT4G12690, PSAL, AT4G12840, AT4G12850, AT4G13210, ATCSLA15, AT4G13550, AT4G06140, AT4G13790, WRNEXO, RLP48, AT4G13970, AT4G13990, RALFL32, SBP1, AT4G14160, AT4G14190, AT4G14385, AT4G14390, AT4G06200,
IAA1, PPD1, AT4G14820, HSP1, HISN5B, AT4G14930, TUA6, MAPR4, AT4G15070, AT4G15075, AT4G15080, FAR1, CCT2, AT4G15140, ABCG42, AT4G06300, BBX9, ATB' GAMMA, AT4G15563, AT4G15610, RALFL33, AT4G15830, AT4G15840, AT4G15930, AT4G15955,
PHYD, SPK1, AT4G16535, AT4G16540, AT4G16580, AT4G16680, AT4G06425, AT4G16980, AT4G16983, AT4G17098, FPS2, AT4G17200, AT4G17360, AT4G17370, ERF-1, AT4G17580, AT4G17610, AT4G17612, CKB2, AT4G18230, SS4, AT4G18253, AT4G06795, AT4G18422, AT4G18450,
AT4G18580, AT4G18590, PYL13, AT4G06850, OFP5, HSF A4A, AT4G18930, AtS40-3, AT4G19380, INDH, ARA7, NPR4, AT4G06910, MIR4240, PP2-A2, AT4G19870, PTAC9, GALS3, AT4G20290, AT4G20300, AT4G20362, AT4G20820, TPP2, AT4G20860, AT4G20930,
AT4G20935, AT4G20953, PyrD, RP1, B70, PUB8, FMN/FHY, AT4G21740, AT4G07030, DER2.1, AT4G21820, MSRB8, MSRB2, AT4G21865, APG8A, sks4, SRF8, AT4G07070, AT4G07075, MIR8176, AT4G22320, AT4G22350, AT4G22360, AT4G07090, AT4G22580,
AT4G22720, AT4G22730, AT4G22820, AT4G22860, UTR2, TRM11, CRK14, EMB1290, CHX17, AT4G07180, AT4G07185, AT4G23820, AT4G23840, ARF9, NLP7, AT4G07245, YSL1, GH9A3, AT4G24265, cpHsc70-1, AT4G24420, RGTA1, SIC, CER2, AT4G24530,
AT4G24550, AT4G24590, PGI1, AT4G24760, AT4G24790, AT4G24920, AT4G25020, ACP4, AT4G25090, AT4G25170, AT4G25260, TBL18, ABCB28, CBF2, CBF1, MSH3, AT4G25550, ADF7, AT4G25600, AT4G25870, AT4G07465, AT4G07535, ACS7, AT4G26240, GolS6,
AT4G07625, AT4G07635, AT4G26365, AT4G07655, AT4G26480, AT4G26483, CPSUFE, UKL4, FBA5, AT4G26550, AT4G07665, AT4G26580, AT4G26582, AT4G26675, AT4G26680, AT4G26701, AT4G26710, MAP65-2, AT4G26770, AT-HF, AT4G07745, AT4G27050, HTA2, AT4G27480, RRP41L,
AT4G27595, AT4G27652, FEY, SDG16, UBC9, AT4G28030, UMAMIT33, AT4G28060, AT4G28068, AT4G28070, AT4G07975, AT4G28080, AT4G28140, AT4G28200, EMB1923, AT4G28260, AT4G28450, RIC7, MRL7, AT4G28740, PSAE-1, AT4G28755, AT4G28790, AT4G28870, ckl3,
AIM1, AT4G29120, OZF2, PFK1, AT4G08085, VPS15, PRMT11, AT4G29520, AT4G29530, LpxA, AT4G29735, AT4G08235, EMB2757, AT4G29870, AT4G08245, AT4G08255, ACA10, AT4G29905, HA2, ATR2, AT4G30230, AT4G30240, AT4G30460, TPR1, ATG18B,
GGP1, ATS2, AT4G30620, AT4G30630, AT4G30780, UBP24, AT4G30900, AT4G30910, AT4G08385, AT4G30970, MIR156b, AT4G30975, AT4G08415, AT4G31030, AT4G31115, AT4G31140, AT4G31180, AT4G31310, AT4G31360, ACDO1, CTF7, AT4G31460, RPS6, AT4G08525, WIN2,
AT4G08565, AT4G31860, GPX7, AT4G31875, AT4G31930, ASP5, AT4G08635, HSL1, AT4G32030, AT4G32250, APX6, SHM3, AT4G32530, AME3, AT4G32680, GLB3, AT4G32800, AT4G32900, AT4G32910, AT4G32920, AT4G32970, AT4G33060, U6.5, AT4G33110, AT4G33170,
AT4G33180, SLOMO, PME44, AT4G08775, FAB1A, AT4G08785, ADR1-L1, AT4G33500, DHS2, PAA1, AT4G33770, AT4G33865, AT4G33900, DJ1C, MCCB, LEJ1, UGT73B3, UGT73B2, AT4G34139, AT4G34180, EDA9, AT4G08965, AT4G34320, HDR, AT4G34360,
AT4G34412, AT4G34415, CIB1, AT4G34540, AT4G34550, GBF6, AT4G34630, SQS1, ADC2, AT4G34730, AT4G34810, ADF9, AT4G35025, AT4G35030, PIP3, AT4G35110, AT4G35140, U6.6, AT4G35240, AT4G35380, PIRL4, RHA3B, AT4G35485, HMGB5, CST,
AT4G35610, DAZ3, AT4G35725, AT4G35730, AT4G35785, NAC076, AT4G36170, AT4G09315, AT4G09325, LCB1, AT4G36500, AT4G36700, RCE1, GGPS1, AT4G09405, LEJ2, AT4G36960, AT4G36970, AT4G36980, AT4G37020, AT4G37190, AT4G09485, AT4G09495, CYP81H1, CYP81D4,
AT4G37530, LBD39, AT4G37682, AT4G09655, SQE3, HKL3, mtHsc70-1, ELI3-2, FRS5, AT4G38200, AT4G38260, GAUT3, AT4G38330, AT4G09705, PIS2, FP6, AT4G38700, AT4G38780, AT4G38781, AT4G38790, VHA-A3, AT4G09825, SEC14, ATRER1A, AT4G39270,
EC1.4, AT4G39345, AT4G39380, AT4G09865, WRKY13, AT4G39570, AT4G39590, AT4G39630, AT4G39700, AT4G39900, LAC8, AT5G01050, LAC10, SQD2, AT5G01225, AT5G01260, APD2, AT5G01460, LECRKA4.3, AT5G01570, AT5G01670, AT5G01780, SR1, MIR2111b, PRA1.A1,
Hsp70-2, AT5G02502, AT5G02505, AT5G02510, AT5G02530, AT5G02615, ANK1, AT5G02700, AT5G02710, GSTL1, GSTL3, AT5G00880, AT5G02830, LCL1, LUL1, ATB' ALPHA, RAB8C, AT5G03560, IREG2, SBE2.2, AT5G03668, TRM28, AT5G03700, HD2C, AT5G04030,
SDP1, GYRB2, GLU1, AT5G04250, AtRZ-1c, AT5G04520, AT5G04810, AT5G05140, AT5G05280, AT5G05285, AT5G05300, AT5G05350, AT5G05370, PRA1.B3, LAC12, AT5G05598, AT5G05600, AT5G05670, MOS7, AT5G01095, EGY2, AT5G05750, AT5G01115, AT5G05800, UGT76C1,
AT5G05965, AT5G06043, LBD33, AT5G06130, AT5G01155, AT5G01165, AT5G01195, AT5G06165, AT5G06180, AT5G06220, AT5G01255, NHL3, AT5G06330, NUDX27, AT5G06370, AT5G06380, NF-YA10, ABCG22, AT5G06560, AT5G06990, AT5G07020, AT5G07315, APC3, AT5G01415, PEI1,
AT5G07740, AT5G07760, AT5G07940, MIR162a, NF-YB12, scpl35, AT5G08350, AT5G08480, STRS2, AT5G01575, RUG1, MIR166c, NDC1, AT5G08750, PI-4KBETA2, AT5G09370, AT5G09380, AT5G09390, KUP7, TOC64-V, AT5G09430, PELPK2, AT5G09570, ACT7, AT5G09876,
PROPEP4, FLC, MIPS3, AT5G10390, AT5G10420, AT5G10435, KAC1, AT5G10620, AT5G10820, AT5G10830, CBSX3, AT5G10950, AT5G10960, AT5G11010, KNAT4, AT5G11330, AT5G11340, AT5G11350, AT5G11420, AT5G11480, AT5G11490, NADP-ME2, TIM17-3, NDL2, AT5G11870,
AT5G11900, AT5G12043, MED19A, LRP1, AT5G12340, AT5G12410, DiT1, EML3, AT5G13030, AT5G13100, G6PD2, CRN, Rap2.6L, AT5G13360, AAC2, PAO1, SMT1, AT5G02125, AT5G13940, EXO70C2, NAC084, AT5G14080, AT5G14140, EMB3137, AT5G14390,
RGLG2, AT5G14460, CNGC18, AT5G15008, AT5G15010, AT5G15280, AT5G02355, AT5G02375, AT5G02395, AT5G15400, AT5G15570, SP1L4, AT5G15640, RGP2, AT5G15750, bZIP3, COL1, AT5G15853, PCME, KIN2, AT5G02485, AT5G16235, AT5G16240, AT5G16250, ELF9,
TRXF2, PFA-DSP5, AT5G16520, MYB43, TIC40, AT5G16650, AT5G16730, AT5G16800, AT5G17040, ENH1, AT5G17200, AT5G17210, AT5G02655, AT5G02665, AT5G17250, AT5G02685, AT5G17270, AT5G17280, APG5, AT5G17370, AT5G17600, AT5G17650, AT5G17660, AT5G17670, AT5G02765,
AT5G18310, AT5G18470, AT5G18650, AGP25, NSH3, AT5G02935, AT5G18940, BPM1, TSC10B, AT5G19240, AT5G03065, AT5G19440, AT5G19675, AT5G19680, STT3A, AT5G19760, TUA5, RbcX2, AT5G19950, AT5G19960, AT5G20050, AT5G20110, AT5G20130, AT5G20220, AT5G20225,
BCB, AT5G03175, AL5, RBX1, AT5G03185, COPT5, AT5G20660, SUS1, AT5G20840, AT5G20885, AT5G20890, JAZ12, AT5G20950, AO1, AT5G21020, AT5G21060, MIR1888a, AKINBETA1, AT5G21222, AT5G21378, NdhU, AT5G03325, AT5G03335, AT5G22040, VAMP714,
QQT1, AT5G22450, WRKY38, AT5G22680, AT5G22690, RAD5, AT5G22760, AT5G22875, AT5G23115, HCF136, PFD5, AT5G23350, AT5G23380, AT5G23520, AT5G23575, PDR2, AT5G23680, AT5G23690, AT5G23760, AT5G23850, AT5G23890, AT5G24000, AT5G24070, AT5G24165, AT5G24215,
AT5G24230, MEB2, SS1, AT5G24350, AT5G24430, PRR5, AT5G24500, AT5G03765, AT5G24710, AT5G25020, CYP71B12, CYP71B14, DGR2, AT5G25560, AT5G25625, AT5G25630, AT5G25790, NADP-ME3, AT5G25930, MAKR1, AT5G04225, AT5G26280, AT5G26749, AT5G26770, AT5G04345,
SFP1, AT5G27550, AT5G27560, MIR5657, AT5G27710, AT5G28040, WVD2, AT5G04815, G6PD1, CYP81D1, AT5G37550, GSR 1, AT5G37670, AT5G38240, RBCS2B, PERK8, AT5G38830, AUG5, AT5G38890, AT5G38990, AT5G39080, AT5G39090, AT5G39350, AT5G05925, AT5G39410,
AT5G05975, SGR4, AT5G40450, AT5G40600, GPDHp, AT5G40645, SDH2-2, AT5G40720, AT5G40790, AT5G40810, SYN2, AT5G41071, AT5G41190, AGL75, AT5G41640, AT5G41650, AT5G41690, UBC8, AT5G06205, CIP1, AT5G42000, PER64, AT5G42840, SCP2, AT5G42895,
AT5G06425, AT5G42940, AT5G42950, AT5G42965, AT5G06445, AT5G43535, AT5G43540, AT5G43550, AT5G43830, TRM21, AT5G43930, AT5G44020, ABCI21, ALA2, AT5G44260, PHT4;6, AT5G44375, AT5G44490, AT5G44520, AT5G45275, AT5G45360, UMAMIT1, maMYB, AT5G45430, AT5G45630,
AT5G45840, PYL12, AT5G46080, AT5G06785, KAT1, MCM3, KASI, KCO2, AT5G46420, AT5G46680, NIG1, LBA1, AT5G06935, AT5G06945, AT5G47250, AT5G47260, AT5G47530, AT5G47590, NUDT2, AT5G47660, TRM10, AT5G47690, CCR4, AT5G47860, AT5G47900,
AT5G48200, BBX8, AT5G07095, AT5G07105, AT5G07115, AT5G07125, AT5G48460, AT5G07185, AT5G48610, AT5G07295, LPA66, TED7, AT5G48960, AT5G49100, AT5G49170, AT5G49500, PFD3, AT5G49645, XK-2, AT5G50020, AT5G50350, AT5G50370, CPI1, HVA22E, AT5G07705,
NBP35, AT5G51000, AT5G51010, RHD2, AT5G07715, AT5G51080, AT5G51400, AHG1, AGL71, AT5G51880, AT5G52280, AT5G52430, AT5G52550, USP, AT5G52620, MEF1, AT5G52660, AT5G52750, AT5G52880, AT5G52930, AT5G53110, AT5G07955, ACBP1, AT5G53500, MLO11,
AT5G08035, AT5G08045, U3D, HGO, CcdA, AGD5, G18F, SGP1, AT5G54860, AT5G54980, AT5G55100, VTC5, CNX5, AT5G55131, TOP1BETA, AT5G55370, AT5G55520, AT5G55530, AT5G55640, OLI2, AT5G55950, AT5G56020, COX15, AT5G56100, AT5G56240,
AT5G08585, AT5G08595, AT5G56555, AT5G08685, AT5G56975, AT5G57000, EIR1, AT5G57230, ORP4C, AT5G57290, HA3, AT5G57410, XRCC3, AT5G57460, VDAC4, XTH25, AT5G08715, TCH4, AT5G57640, AT5G57650, AT5G57655, COL5, GDU3, AT5G57750, AT5G57760,
AT5G57785, MIR8167e, AT5G57830, CNGC5, AT5G57960, AT5G57970, AT5G08815, AT5G08820, AT5G58200, NdhN, ABCB25, AT5G58330, AT5G58340, WNK4, AT5G58480, AT5G58490, AT5G58510, AT5G58520, AT5G58610, AT5G58620, AT5G58750, AT5G58950, AT5G08880, GIL1, AT5G08895,
AT5G59230, AT5G59330, WOX2, AT5G59395, AT5G59400, VIP2, AT5G59732, AT5G59770, MBD7, AT5G59990, TOE2, AT5G60160, AT5G60170, RIP5, TET4, SEN2, AT5G60240, AT5G60250, AT5G60270, AT5G60400, SIZ1, AT5G60430, HDS, AT5G60680, COB,
AT5G60966, RPA70D, EXO70E2, VIP4, AACT1, AT5G61220, ANK6, AT5G61345, AT5G61350, AT5G61450, U2.7, AT5G61560, ERF104, AT5G61610, CNX1, APC1, AT5G61880, ML1, HSFB2A, IQD23, AT5G62140, AT5G62200, ERL1, CDF1, AT5G62570,
AT5G62573, AT5G62580, AT5G62610, AT5G62620, AT5G62720, AT5G62820, ARR6, AT5G62930, AT5G62950, AT5G63145, AT5G63150, AT5G09150, AT5G63290, AT5G63300, AT5G63370, AT5G63620, PP7, VPS20.1, PSAN, AT5G64090, AT5G64130, AT5G64430, AT5G09200, AT5G09205, FAS2,
WRKY51, ABCF5, AT5G64850, AT5G64870, AT5G64880, PROPEP3, AT5G65015, ANNAT2, AT5G09295, AT5G65040, AT5G65220, AT5G65320, AT5G65360, AT5G65370, AT5G09385, AT5G65480, AT5G65560, AT5G65570, AT5G65600, AT5G65609, AT5G65610, AT5G09415, AT5G65660, WAVH2, LINC4,
ATBCAT-5, CGR3, CHY1, AT5G65950, ATGRIP, STR16, AT5G66080, AT5G66090, FNR1, CPK28, AT5G66220, AT5G66230, AT5G66270, GMD1, AT5G66290, AT5G66330, AT5G66335, LPPepsilon2, AT5G66550, AT5G66580, AT5G66600, DAR3, UGT72E2, AT5G09705, AT5G66770,
AT5G66780, AT5G66800, AT5G66815, AT5G66830, AT5G66940, ABA1, EPS1, AT5G67170, TOE3, CYCD3;2, AT5G67340, ARA12, AT5G09915, LBD37, ZF1, AT5G67455, AT5G67510, APK4, AT5G67550, ARLA1D
